Adalia bipunctata: curated Gene Ontology annotations
Source: UniProt-GOA
Evidence codes: ISS sequence or structural similarity

cytochrome-c oxidase activity (molecular function, GO:0004129)
- COII (Cytochrome c oxidase subunit 2): enables, ISS

mitochondrial inner membrane (cellular component, GO:0005743)
- COII: located in, ISS
